# some die during larval stage (part 2 of 3)

Organism: Drosophila melanogaster
Source: FlyBase phenotype annotations (phenotypic class, or the anatomical structure affected)
Aspect: phenotypic class

A phenotype of a population that is the death of a significant proportion of animals in that population during the larval stage.

Genes whose perturbation gives this phenotype, continued:
- qrt: qrt<1> (recessive) PMID:17248839; qrt<1> (recessive) PMID:2498166; qrt<26> (recessive, heat sensitive) PMID:3956864; 3 more
- Pgd: Pgd<n12> (recessive) PMID:3928431; Pgd<n10> (maternal effect) PMID:6479445; Pgd<n10> (recessive) PMID:3928431; 4 more
- Elp6: Elp6<1> PMID:20473032; Elp6<1> (recessive)
- l(1)16Ff: l(1)16Ff<2288> (recessive) PMID:2116353
- SmD3 (Small ribonucleoprotein particle protein SmD3): SmD3<k15401> (recessive) PMID:12072471; SmD3<k13107> (recessive) PMID:12072471; SmD3<ΔLR51> (recessive) PMID:12072471; 2 more
- l(3)S047003: l(3)S047003<S047003> (recessive) PMID:9409831
- Dhc64C: Dhc64C<4-19> (recessive) PMID:20111007
- l(3)SG50 (lethal (3) SG50): l(3)SG50<1> (recessive) PMID:2498166
- Uvrag: Uvrag<B7> (recessive) PMID:21729695; Uvrag<B21> (recessive) PMID:21729695
- l(2)gl: l(2)gl<4> (recessive); l(2)gl<275> (recessive); l(2)gl<275> (recessive) PMID:2830580; 5 more
- Nipped-A: Nipped-A<222.3> (recessive) PMID:10353901; Nipped-A<394.2> (recessive) PMID:10353901; Nipped-A<323> (recessive) PMID:10353901
- E(Mer)IIb: E(Mer)IIb<182> (recessive) PMID:11404331; E(Mer)IIb<209> (recessive) PMID:11404331; E(Mer)IIb<187> (recessive) PMID:11404331
- Kr-h1: Kr-h1<7.1> (recessive) PMID:15031105; Kr-h1<k04411> (recessive) PMID:15031105
- l(1)VE807: l(1)VE807<1> (recessive) PMID:2499512
- eIF5B: eIF5B<unspecified> (recessive) PMID:10678180
- comt: comt<clp> (recessive) PMID:11388412; comt<6> (heat sensitive) PMID:11388412
- l(1)10Fb: l(1)10Fb<1> (recessive) PMID:2499512
- bel: bel<5> (recessive) PMID:15572142
- Gem3: Gem3<e03688> (recessive) PMID:18923150; Gem3<rL562> (recessive) PMID:18923150
- Vps25: Vps25<Pb2931> (recessive) PMID:16256745
- l(3)67Ae: l(3)67Ae<1> PMID:3136051
- l(3)S038305: l(3)S038305<S038305> (recessive)
- jbug: jbug<2R-6> (recessive) PMID:9136017; jbug<unspecified> (recessive) PMID:9136017
- mus105: mus105<la> (recessive) PMID:2498166
- l(1)1Bk: l(1)1Bk<2> (recessive) PMID:2503417; l(1)1Bk<2>
- l(3)3450-H: l(3)3450-H<O2> (recessive)
- Diap1: Diap1<S030605> (recessive) PMID:9409831; Diap1<S062611> (recessive)
- l(3)S052908a: l(3)S052908a<S052908a> (recessive) PMID:9409831; l(3)S052908a<S052908a> (recessive) PMID:9409832
- Trl: Trl<R85> (recessive) PMID:8681810; Trl<R85> (recessive) PMID:7935842; Trl<62> (recessive) PMID:8620838; 3 more
- l(3)S054516: l(3)S054516<S054516> (recessive) PMID:9409831
- l(3)62Bb: l(3)62Bb<1> (recessive) PMID:2511069; l(3)62Bb<2> (recessive) PMID:2511069; l(3)62Bb<3> (recessive) PMID:2511069
- Pcf11: Pcf11<hd1> (recessive) PMID:1743487; Pcf11<EMS2> (recessive) PMID:1743487; Pcf11<EMS1> (recessive) PMID:1743487
- Kmn1: Kmn1<G0237>
- Sps1: Sps1<k11320> (recessive) PMID:9491068; Sps1<k11320> (recessive) PMID:9491069; Sps1<k11320> (recessive) PMID:10444382
- Rab11: Rab11<j2D1> (recessive) PMID:8978055
- l(3)S003220: l(3)S003220<S024836> (recessive) PMID:9409831
- l(3)S008702: l(3)S008702<S008702> (recessive); l(3)S008702<S073704> (recessive); l(3)S008702<S094713> (recessive)
- AspRS: AspRS<k05411> (recessive) PMID:10225996; AspRS<k05408> (recessive) PMID:10225996
- scny: scny<EY08858> (recessive) PMID:19217892; scny<GS13655> (recessive) PMID:19217892; scny<Δ43> PMID:19837371
- Vps45: Vps45<GG11> (recessive) PMID:18685079; Vps45<JJ2> (recessive) PMID:18685079
- hb: hb<G1-3U> (maternal effect) PMID:9049312
- Pdha: Pdha1<G0334>
- dotted: dotted<1> (recessive)
- l(3)S000625a: l(3)S000625a<S000625a> (recessive) PMID:9409831
- rtv: rtv<8>
- l(3)S102409: l(3)S102409<S102409> (recessive)
- l(1)dd11 (lethal (1) discs degenerate 11): l(1)dd11<1> (recessive) PMID:2499512; l(1)dd11<1> (recessive) PMID:2498166
- corto: corto<420> PMID:9463384; corto<448> PMID:9463384
- l(3)S130313a: l(3)S130313a<S142803b> (recessive) PMID:9409831
- Eip75B: Eip75B<Δ51> (recessive) PMID:12194852
- ash2: ash2<18> (recessive) PMID:8889525
- CTCF: CTCF<KO> PMID:30021792; CTCF<GE24185> (maternal effect) PMID:30021792
- l(1)rp1: l(1)rp1<1>
- Mow: Mow<EMS> (recessive) PMID:8676863; Mow<gamma> (recessive) PMID:8676863
- mle: mle<1> (male, recessive) PMID:9184214; mle<8> (male) PMID:8288132
- 18w: 18w<Δ7-35> (recessive) PMID:7600965; 18w<Δ1-82> (recessive) PMID:7600965
- shot: shot<unspecified> (recessive) PMID:9136017; shot<65-2> (recessive) PMID:9136017
- l(3)hem: l(3)hem<1> (recessive)
- l(1)1Dc: l(1)1Dc<7> (recessive) PMID:2499512
- PpV (Protein phosphatase V): PpV<X9> PMID:31484673
- l(3)S064318: l(3)S064318<S064318> (recessive) PMID:9409831; l(3)S064318<S064318> (recessive)
- wts: wts<P2>
- l(3)04629: l(3)04629<S000624b> (recessive) PMID:9409831
- l(3)S119005: l(3)S119005<S119005> (recessive) PMID:9409831
- l(1)2Cc: l(1)2Cc<1> (recessive) PMID:3928431; l(1)2Cc<2> (recessive) PMID:2499512; l(1)2Cc<2> (recessive) PMID:3928431
- cocoon: cocoon<KO> PMID:31187122
- l(3)S083407b: l(3)S083407b<S083407b> (recessive) PMID:9409831
- Pdp1: Pdp1<P205> (recessive) PMID:16313897
- sgg: sgg<10> (recessive) PMID:4631596; sgg<2> (recessive) PMID:4631596; sgg<32> (recessive) PMID:8467811; 3 more
- N (Notch): N<l1N-B> (recessive); N<Nul> (recessive) PMID:1627479; N<Mcd5> (recessive) PMID:11719214
- l(3)3450-D: l(3)3450-D<C2> (recessive)
- obst-A: obst-A<d03> (recessive) PMID:22544743; obst-A<d02> (recessive) PMID:22544743
- Ant2: Ant2<G0247> (recessive)
- Taf8: Taf8<G0088>
- l(3)S000107 (lethal (3) S000107): l(3)S000107<S111816> (recessive); l(3)S000107<S111816> (recessive) PMID:9409831; l(3)S000107<S008223> (recessive); 5 more
- Sce: Sce<D1> PMID:1350533; Sce<1> (recessive)
- Lkr (Leucokinin receptor): Lkr<f02594> (recessive) PMID:26401953
- pygo: pyg<unspecified> (recessive) PMID:9136017; pyg<2L-14> (recessive) PMID:9136017; pyg<E16> (recessive) PMID:9755209; 1 more
- Sxl: Sxl<M1> PMID:6402396
- eIF2D: eIF2D<CR1> PMID:32938929
- l(3)63Be (lethal (3) 63Be): l(3)63Be<1> (recessive) PMID:1916243; l(3)63Be<3> (recessive) PMID:1916243; l(3)63Be<2> (recessive) PMID:1916243
- spag: spag<k12101> (recessive) PMID:9491068
- l(1)2Ea: l(1)2Ea<3> (recessive) PMID:6437900; l(1)2Ea<3> (recessive) PMID:2499512; l(1)2Ea<5> (recessive) PMID:6437900; 1 more
- betaTub60D: βTub60D<sk> (recessive) PMID:11333234; βTub60D<2> (recessive) PMID:8660882; βTub60D<10> (recessive) PMID:11333234; 1 more
- dlg1: dlg1<A40.2> PMID:34495684; dlg1<1> PMID:1606019; dlg1<14> (recessive) PMID:9354326; 4 more
- Pen: oho31<k14401b> PMID:8224829
- Mob4: Mob4<EYΔL3>
- l(4)102CDp: l(4)102CDp<1> (recessive)
- l(4)102CDv (lethal (4) 102CDv): l(4)102CDv<1> (recessive); l(4)102CDv<1> (recessive) PMID:4208793; l(4)102CDv<2> (recessive) PMID:4208793; 5 more
- Prosbeta6: Prosβ6<2> (recessive) PMID:8415617; Prosβ6<3> (recessive) PMID:8415617; Prosβ6<2> (recessive) PMID:2118870; 3 more
- phyl: phyl<2245> (recessive) PMID:7888014; phyl<2366> (recessive) PMID:7888014; phyl<2152> (recessive) PMID:7888014; 2 more
- plx: plx<Δ180> (recessive) PMID:8654926; plx<ΔF> (recessive) PMID:8654926
- Caf1-180: Caf1-180<270> (recessive) PMID:17916346
- l(3)68Aa: l(3)68Aa<1> (recessive) PMID:3082712
- l(3)67BDh: l(3)67BDh<1> PMID:3136051
- Mo25: Mo25<00274> (recessive) PMID:9549054; Mo25<00274> (recessive) PMID:15975907
- l(3)63Aa (lethal (3) 63Aa): l(3)63Aa<2> (recessive) PMID:1916243; l(3)63Aa<1> (recessive) PMID:1916243
- l(1)1Ec: l(1)1Ec<1> (recessive) PMID:2499512
- hpo: hpo<JM1> (recessive) PMID:14561774; hpo<BF33> (recessive) PMID:14561774
- mdm: mdm<1> (recessive) PMID:2498166
- mTor: mTor<ΔP> PMID:15296714
- Set2: Set2<1> PMID:30833342
- l(1)10Ae: l(1)10Ae<4> (recessive) PMID:2499512; l(1)10Ae<7> (recessive); l(1)10Ae<9> (recessive); 1 more
- gek: gek<D23> (recessive) PMID:9371783
- Met: Met<UAS.cBa> PMID:18252248
- mus101: mus101<SM> PMID:11014818
- l(3)S059416: l(3)S059416<S059416> (recessive) PMID:9409831
- l(3)S130901: l(3)S130901<S130901> (recessive) PMID:9409831
- sw: sw<Dic-1> (recessive) PMID:12454067; sw<Dic-3> (recessive) PMID:12454067; sw<Dic-2> (recessive) PMID:12454067
- auk (auk): auk<V162> (recessive) PMID:9755209; auk<V106> (recessive) PMID:9755209
- sqz: sqz<02102> (recessive) PMID:9549054; sqz<02102> (recessive) PMID:8978055
- Hsf (Heat shock factor): Hsf<4> (recessive, heat sensitive) PMID:9171358; Hsf<2> (recessive) PMID:9171358; Hsf<3> (recessive) PMID:9171358; 1 more
- l(1)7Ab: l(1)7Ab<10> (recessive) PMID:17246118; l(1)7Ab<12> (recessive) PMID:17246118; l(1)7Ab<18> (recessive) PMID:17246118; 19 more
- l(3)97Dc: l(3)97Dc<1.2> PMID:8099708; l(3)97Dc<2.3> PMID:8099708; l(3)97Dc<835> PMID:8099708; 1 more
- Acsl (Acyl-CoA synthetase long-chain): Acsl<05847> (recessive)
- l(3)S014308: l(3)S014308<S014308> (recessive) PMID:9409831
- Psc: Psc<Arp.1> (recessive) PMID:1905661
- Rpt4: Rpt4<G0227>; Rpt4<G0345>; Rpt4<G0114>
- l(3)S044805: l(3)S044805<S044805> (recessive) PMID:9409831; l(3)S044805<S044805> (recessive)
- l(2)k09931 (lethal (2) k09931): l(2)k09931<k09931> (recessive) PMID:9491068
- mar (metaphase arrest): mar<1> (recessive) PMID:2511071; mar<1> (recessive) PMID:9473651
- l(3)S122211: l(3)S122211<S122211> (recessive) PMID:9409831; l(3)S122211<S122211> (recessive)
- l(3)R138: l(3)R138<1> (recessive) PMID:825718
- RecQ4: RecQ4<19> (recessive); RecQ4<19> PMID:18755177
- kis: kis<k04513> (recessive) PMID:9491068; kis<k08827> (recessive) PMID:9491068
- l(2)rG270: l(2)rG270<rG270> (recessive) PMID:8978055
- ado: adolescent<9B> (recessive) PMID:1551578
- Act5C: Act5C<3447> (recessive) PMID:12034866; Act5C<2458> (recessive) PMID:12034866; Act5C<3627> (recessive) PMID:12034866; 10 more
- cic: cic<7> PMID:35881788
- Pex3: Pex3<1> (recessive) PMID:21826223
- l(3)R112: l(3)R112<1> PMID:825718
- Orc1: Orc1<hs.PA> PMID:10228158
- l(3)S092708: l(3)S092708<S092708> (recessive) PMID:9409831
- milt (milton): milt<92> (recessive) PMID:12495622
- Rpn6: Rpn6<k00103> (recessive) PMID:12426099; Rpn6<2F> (recessive) PMID:12426099
- Hipk: Hipk<w.D1> PMID:17682052
- Pdk1: Pdk1<EP3091> (recessive) PMID:11752451
- l(3)67Aa: l(3)67Aa<5> PMID:3136051; l(3)67Aa<4> PMID:3136051
- l(1)dh2: l(1)dh2<1> (recessive) PMID:2498166
- l(2)k07620: l(2)k07620<k07620> (recessive) PMID:9491068
- l(3)87Cd: l(3)87Cd<6> (recessive) PMID:17248986; l(3)87Cd<7> (recessive) PMID:17248986
- fcl: fcl<G26> (recessive) PMID:1551578
- wds: wds<G0251>; wds<7> (recessive) PMID:4631596; wds<j25> (recessive) PMID:4631596; 2 more
- Dlic: Dlic<G0065> (recessive) PMID:18799620; Dlic<G0190> (recessive) PMID:18799620; Dlic<G0065>; 1 more
- l(3)R159: l(3)R159<1> PMID:825718
- Moe: Moe<G0110>; Moe<G0323> (recessive) PMID:12511959
- RpS6: RpS6<air8> (recessive) PMID:1454811; RpS6<air8> (recessive) PMID:1907895; RpS6<WG1288> (recessive) PMID:1454811
- l(2)k04102: l(2)k04102<k04102> (recessive) PMID:9491068
- l(3)S140207: l(3)S140207<S140207> (recessive) PMID:9409831; l(3)S140207<S140207> (recessive)
- EcR (Ecdysone receptor): EcR<GAL4::LBD.hs> (heat sensitive) PMID:11923209; EcR<214> (recessive) PMID:9570770; EcR<RNAi.hs.PL> PMID:10985382; 5 more
- cdi: cdi<R47> (recessive); cdi<07013> (recessive) PMID:9549054
- CG8320: Tmem208<CR70040-KO-kG4> PMID:38381787
- l(3)S096516b: l(3)S096516b<S096516b> (recessive) PMID:9409831
- l(1)TK402: l(1)TK402<1> (recessive) PMID:1516819
- l(3)67BDa: l(3)67BDa<8> PMID:3136051; l(3)67BDa<12> PMID:3136051
- Pkn: Pkn<2> (recessive) PMID:8045382
- l(3)SG2: l(3)SG2<1> (recessive) PMID:2498166
- fng: fng<80> (recessive) PMID:9247339
- Sas10: Sas10<G0106>
- l(1)3Bb: l(1)3Bb<4> (recessive) PMID:4631596; l(1)3Bb<7> (recessive) PMID:4631596; l(1)3Bb<19> PMID:6479445; 4 more
- pic: pic<S026316> (recessive); pic<EY01408> (recessive) PMID:15514059; pic<S136603b> (recessive) PMID:9409831; 1 more
- l(1)14Ce: l(1)14Ce<4d-2> (recessive) PMID:8244005; l(1)14Ce<4a-47> (recessive) PMID:8244005
- bub: bub<2L-2> (recessive) PMID:9136017
- SMC2: SMC2<jsl2> PMID:16272408
- Mi-2: Mi-2<S085401> (recessive) PMID:9409831; Mi-2<S000606> (recessive) PMID:9409831
- l(2)44Fc: l(2)44Fc<2> (recessive) PMID:8045382; l(2)44Fc<1> (recessive) PMID:8045382; l(2)44Fc<3> PMID:10732682
- RanBPM: RanBPM<k05201> PMID:20498842
- sd: sd<9> (recessive) PMID:15126402; sd<9> (recessive) PMID:1706292; sd<9> (recessive); 6 more
- sd-8: sd-8<7> (recessive) PMID:14504225
- l(3)S144606: l(3)S144606<S144606> (recessive)
- flw (flapwing): flw<FP41> PMID:21490061
- l(3)S058412: l(3)S058412<S058412> (recessive) PMID:9409831; l(3)S058412<S058412> (recessive)
- klg (klingon): klg<E226> (recessive) PMID:19104051; klg<E1432> (recessive) PMID:9043060; klg<GS10439> (recessive) PMID:19104051
- l(3)S129310b: l(3)S129310b<S129310b> (recessive)
- cdm: cdm<sd6> (recessive) PMID:14504225; cdm<18> (recessive) PMID:14504225; cdm<sd4> (recessive) PMID:14504225
- dor: dor<22>; dor<20> (recessive); dor<20> (recessive) PMID:9065698; 12 more
- l(1)G0430: l(1)G0430<G0430>
- l(2)k06524: l(2)k06524<k06524> PMID:8224829
- l(1)2Fc: l(1)2Fc<2> (recessive) PMID:6437900; l(1)2Fc<1> (recessive) PMID:6437900; l(1)2Fc<2> (recessive) PMID:2499512
- l(3)S074510b: l(3)S074510b<S074510b> (recessive) PMID:9409831
- l(1)1Da: l(1)1Da<2> (recessive) PMID:2503417; l(1)1Da<1> (recessive) PMID:2503417; l(1)1Da<1>; 1 more
- scb: scb<Vol-3> (recessive) PMID:10995831; scb<Vol-4> (recessive) PMID:10995831; scb<lE3> PMID:2249762; 1 more
- Hsc70-4: Hsc70-4<54.1> (recessive) PMID:11274417; Hsc70-4<Δ16> (recessive) PMID:11395008; Hsc70-4<Δ21> (recessive) PMID:11395008; 3 more
- l(3)F12: l(3)F12<1> (recessive) PMID:108154
- toy: toy<hdl> (recessive) PMID:11861484
- E(z): E(z)<son3> (recessive) PMID:8013911; E(z)<son1> (recessive) PMID:8013911; E(z)<son2> (recessive) PMID:8013911; 1 more
- rl: rl<3> (recessive) PMID:823073; rl<3> (recessive); rl<7> (recessive) PMID:823073; 3 more
- AsnRS: AsnRS<3> (recessive) PMID:8683095
- dwg: dwg<8> (recessive) PMID:4631596
- Nop60B: Nop60B<k05318> (recessive) PMID:10087258; Nop60B<k06308> (recessive) PMID:10087258
- dare: dare<34> (recessive) PMID:10498693; dare<102> (recessive) PMID:10498693
- Chc: Chc<1> PMID:18762582
- l(2)37Bb: l(2)37Bb<9> (recessive) PMID:8683095; l(2)37Bb<1> (recessive) PMID:8683095; l(2)37Bb<11> (recessive) PMID:8683095
- Atf3: Atf3<1> (recessive); Atf3<76> PMID:20023169
- l(3)S019203: l(3)S019203<S141715> (recessive) PMID:9409831; l(3)S019203<S022911> (recessive) PMID:9409831
- l(1)G0382: l(1)G0382<G0382>
- l(3)S044626: l(3)S044626<S044628> (recessive) PMID:9409831
- mirr: mirr<P2> (recessive) PMID:9136934
- Dsor1: Dsor1<F72S> PMID:36706752
- U2af50: U2af50<4a3-1> (recessive) PMID:8244005; U2af50<XR15> (recessive) PMID:8244005; U2af50<9-21> (recessive) PMID:8244005; 2 more
- Sec5: Sec5<E10> (recessive) PMID:12575951
- l(3)S054515: l(3)S054515<S054515> (recessive)
- ovo: ovo<D1rv5> PMID:3428601
- l(2)46Ci: l(2)46Ci<17-5> PMID:11810242
- Dll: Dll<1> (recessive) PMID:28305467
- lap: lap<1> (recessive) PMID:9883738
- RfC4: RfC4<e20> (recessive) PMID:2498166
- l(3)S083311: l(3)S083311<S083311> (recessive) PMID:9409831
- l(3)S011524: l(3)S011524<S011524> (recessive) PMID:9409831; l(3)S011524<S011524> (recessive)
- S(CycE[JP])3.1: S(CycE<JP>)3.1<62S2> (recessive) PMID:15454540; S(CycE<JP>)3.1<19S5> (recessive) PMID:15454540; S(CycE<JP>)3.1<24SX> (recessive) PMID:15454540
- Hsp110: Hsp110<S134802> (recessive) PMID:9409831
- cora: cora<14> (recessive) PMID:9843584
- l(1)6Da: l(1)6Da<1> (recessive) PMID:2499512
- ecd: ecd<2> PMID:15128659; ecd<1> (heat sensitive) PMID:6427061; ecd<2> (recessive) PMID:8293578; 5 more
- HDAC1: HDAC1<def24> (recessive) PMID:10655219; HDAC1<def8> (recessive) PMID:10655219
- l(3)S134012a: l(3)S134012a<S134012a> (recessive) PMID:9409831
- l(1)TK123 (lethal (1) TK123): l(1)TK123<1> (recessive) PMID:1516819
- Klp61F: Klp61F<07012> (recessive) PMID:18678711
- fh: fh<200GAA> PMID:32744307
- mul (multiple): mul<5> (recessive) PMID:2503417; mul<5>
- mld: mld<DTS3-1> (dominant, heat sensitive) PMID:4349421
- foxo: foxo<Δ94> (nutrition conditional) PMID:38165175
- l(1)8Aa: l(1)8Aa<7> (recessive) PMID:2499512; l(1)8Aa<7> (maternal effect) PMID:6479445
- Gcn5: Gcn5<E333st> PMID:17967867; Gcn5<E333st> PMID:29768408
- exd: exd<EM5> (recessive) PMID:8582279
- G9a: G9a<32.13> PMID:38099968
- drpr: drpr<EP522> PMID:12765609
- Vha55: Vha55<2> (recessive) PMID:17248986; Vha55<S120813b> (recessive)
- l(1)10Af (lethal (1) 10Af): l(1)10Af<1> (maternal effect) PMID:6479445; l(1)10Af<1> (recessive) PMID:2499512
- l(1)9Fg: l(1)9Fg<7>; l(1)9Fg<2> (recessive); l(1)9Fg<3> (recessive); 1 more
- robl: robl<Z> (recessive) PMID:10402468
- S(CycE[JP])3.3: S(CycE<JP>)3.3<34S3> (recessive) PMID:15454540
- zip (zipper): zip<3> PMID:20553709; zip<2> PMID:20553709; zip<4> PMID:20553709
- Catsup: Catsup<9> PMID:7859742
- l(1)TK411: l(1)TK411<1> (recessive) PMID:1516819
- l(3)S013904: l(3)S013904<S013904> (recessive)
- mys: mys<6> (recessive) PMID:2499512; mys<b9> (partially, heat sensitive) PMID:10572057
- ctp: ctp<G0445b>
- l(1)TK106: l(1)TK106<1> (recessive) PMID:1516819
- l(3)63Ba: l(3)63Ba<1> (recessive) PMID:1916243
- Sse: Sse<13m> (recessive) PMID:2498166
- l(3)87Ad: l(3)87Ad<1> (recessive) PMID:6800878
- l(3)S049514: l(3)S049514<S049514> (recessive)
- l(3)S068601b: l(3)S068601b<S068601b> (recessive) PMID:9409831
- kdn: Cs1<G0159>; Cs1<G0030>
- mxc: mxc<SO> (recessive) PMID:7854313; mxc<22a-6> (recessive) PMID:9691040; mxc<22a-6> (recessive) PMID:28306023; 3 more
- l(1)10Bj (lethal (1) 10Bj): l(1)10Bj<1>
- Src42A: Src42A<1.15> (recessive) PMID:10075855; Src42A<9-4> (recessive) PMID:10075855; Src42A<k10108> (recessive) PMID:10075855; 5 more
- moody: moody<ΔC17> (male, recessive) PMID:14691551; moody<ΔD18> (male, recessive) PMID:14691551
- Cp190: Cp190<1> (recessive) PMID:14996941; Cp190<2> (recessive) PMID:14996941
- l(3)97Da: l(3)97Da<D52> PMID:8099708; l(3)97Da<D75> PMID:8099708; l(3)97Da<D34> PMID:8099708; 3 more
- E(w[a]): E(w<a>)<XP40> PMID:1706290; E(w<a>)<XP1> PMID:1706290; E(w<a>)<XP3> PMID:1706290
- l(3)S028830: l(3)S028830<S028830> (recessive)
- trx: trx<lac2> (recessive) PMID:11732091; trx<lac1> (recessive) PMID:11732091; trx<B16> PMID:7958911; 4 more
- l(1)TK223: l(1)TK223<1> (recessive) PMID:1516819
- dome: dome<G0468> PMID:14975725; dome<G0468>; dome<G0405>; 4 more
- l(3)SG93: l(3)SG93<1> (recessive) PMID:2498166
- Hip14: Hip14<I25> (recessive) PMID:8601490
- Su(Tpl): Su(Tpl)<S000606> (recessive) PMID:9409831; Su(Tpl)<S085401> (recessive) PMID:9409831
- l(2)45Ae: l(2)45Ae<2> PMID:10732682; l(2)45Ae<1> PMID:10732682
- l(3)S027005: l(3)S027005<S027005> (recessive)
- br: br<npr-4> PMID:3129334; br<80BL> (recessive) PMID:11755053; br<npr-1> (recessive); 21 more
- bbg: bbg<B398> (recessive); bbg<A66> (recessive)
- l(3)S113208a: l(3)S113208a<S113208a> (recessive) PMID:9409831
- pros: pros<V1> (recessive) PMID:11486507; pros<V8> (recessive) PMID:11486507; pros<V69> (recessive) PMID:11486507; 2 more
- esg (escargot): esg<GW21> (recessive) PMID:8375329; esg<k08104> (recessive) PMID:7789767
- l(3)68Ag: l(3)68Ag<1> (recessive) PMID:2498166; l(3)68Ag<2> (recessive) PMID:3082712
- ptc: ptc<Conf-1> (recessive) PMID:11112325
- l(3)S110013: l(3)S110013<S110013> (recessive) PMID:9409831
- stg: stg<dd3> (recessive) PMID:8913753; stg<dd2> (recessive) PMID:8913753; stg<S089605a> (recessive) PMID:9409831; 3 more
- msl-3: msl-3<MAK> (male) PMID:8288132; msl-3<1> (male) PMID:8288132
- His2Av: His2Av<810> PMID:8099708; His2Av<810> (recessive) PMID:10385122; His2Av<810> (recessive) PMID:10390154
- sti: sti<1> (recessive) PMID:2498166
- l(3)SG45: l(3)SG45<1> (recessive) PMID:2498166
- l(3)S059403: l(3)S059403<S059403> (recessive)
- l(1)3Bd: l(1)3Bd<3> (recessive) PMID:4631596; l(1)3Bd<2> (recessive) PMID:4631596
- Med: Med<5> (recessive) PMID:2498166; Med<1> (recessive) PMID:2498166; Med<adro> (recessive) PMID:15509768
- Sik3 (Salt-inducible kinase 3): Sik3<72> PMID:21565616
- l(3)S103707b: l(3)S103707b<S103707b> (recessive) PMID:9409831
- CkIIalpha: CkIIα<Tik> (recessive)
- l(4)102ABh: l(4)102ABh<5> (recessive) PMID:4208793; l(4)102ABh<5> (recessive); l(4)102ABh<3> (recessive) PMID:4208793; 7 more
- l(1)TK109: l(1)TK109<1> (recessive) PMID:1516819
- l(3)68Bb: l(3)68Bb<1> (recessive) PMID:3082712
- sph: sph<6> (recessive) PMID:2499511
- RpL36: RpL36<B46>; RpL36<B46> PMID:2503417
- Ank2: Ank2<f00518> (recessive) PMID:18439405
- Cyp303a1: Cyp303a1<ck1> PMID:31422152; Cyp303a1<AS96> PMID:31422152
- Oda: Oda<lex47> (recessive) PMID:12072471
- AP-2alpha: AP-2α<3> (recessive) PMID:9118220
- Ctr1A: Ctr1A<25> PMID:19856191
- l(2)me: l(2)me<1> (recessive) PMID:104376
- l(1)1Ac: l(1)1Ac<17> (recessive) PMID:2499512
- PIG-B: PIG-B<CRP5> PMID:38261271
- l(3)S140901: l(3)S140901<S140901> (recessive) PMID:9409831
- Su(var)2-10: Su(var)2-10<zimp-2> PMID:10732682
- sls: sls<g72> (recessive) PMID:8293578; sls<62Ca-10>; sls<62Ca-17>; 15 more
- l(1)G0164: l(1)G0164<G0164>
- para: para<lk5> (recessive) PMID:8613752; para<lk5> (recessive) PMID:8251016; para<hd5> (recessive) PMID:7691105; 1 more
- l(3)S142603b: l(3)S142603b<S142603b> (recessive) PMID:9409831
- l(4)102CDt: l(4)102CDt<1> (recessive) PMID:4208793; l(4)102CDt<1> (recessive)
- Ras85D: Ras85D<e2F> (recessive) PMID:10226010; Ras85D<C33> (recessive) PMID:10226010
- cin: cin<G0142>
- fs(1)h: fs(1)h<15> PMID:6479445; fs(1)h<h3> (recessive) PMID:2499512; fs(1)h<14> (recessive) PMID:2499512; 4 more
- l(3)S082901: l(3)S082901<S082901> (recessive)
- gl: gl<2> PMID:17070515
- didum: didum<unspecified> (recessive) PMID:17517962
- npr3 (non-pupariating 3): npr3<1> (recessive) PMID:2498166
- pico (pico): pico<k1> PMID:19000833
- l(3)68Bd: l(3)68Bd<1> (recessive) PMID:3082712
- Vap33: Vap33<Δ448> PMID:17947296; Vap33<Δ166> (recessive) PMID:12160747; Vap33<Δ20> (recessive) PMID:12160747; 1 more
- l(3)S097405: l(3)S097405<S097405> (recessive)
- l(2)60Da: l(2)60Da<A78> (recessive) PMID:2127581
- capt: capt<06955> (recessive) PMID:8978055
- l(1)ml: l(1)ml<1> (maternal effect) PMID:6479445; l(1)ml<1> (recessive) PMID:2499512
- l(3)S018717b: l(3)S018717b<S018717b> (recessive) PMID:9409831
- Klc: Klc<8ex94> (recessive) PMID:9548722; Klc<unspecified> (recessive) PMID:10545496
- tu(3)1b: tu(3)1b<1>
- bs: bs<14> PMID:7956840; bs<242> (recessive) PMID:11404331; bs<13> (recessive) PMID:8787734; 5 more
- Actn: Actn<9> PMID:10397768; Actn<9> PMID:2112549; Actn<8> PMID:2112549; 11 more
- lin: lin<6> PMID:10732682; lin<4> PMID:10732682; lin<5> PMID:10732682
- tyn: tyn<G0259>
- l(1)10Bb: l(1)10Bb<4> (recessive) PMID:2499512
- aPKC: aPKC<k06403> PMID:15157419
- RpL30 (Ribosomal protein L30): RpL30<k13302> (recessive) PMID:10225996; RpL30<k00308> (recessive) PMID:10225996; RpL30<k13307> (recessive) PMID:10225996
- Galt: Galt<Δ1AP2> (recessive) PMID:20519569
- svr: svr<8>; svr<8> (recessive) PMID:2499512; svr<PG33> (recessive) PMID:16556608
- flfl: flfl<N42> PMID:19204120
- vn: vn<ddd-3> (partially) PMID:6436086
- l(3)S082807: l(3)S082807<S082807> (recessive)
- CtBP: CtBP<S025616> (recessive) PMID:9409831
- l(3)S012225a: l(3)S012225a<S012225a> (recessive) PMID:9409831
- l(3)S148801a: l(3)S148801a<S148801a> (recessive) PMID:9409831
- daw: daw<aact1> PMID:18820452
- trio: trio<E4.1> (recessive) PMID:10798397
- l(3)SG90: l(3)SG90<1> (recessive) PMID:2498166
- l(1)air16: l(1)air16<d> (recessive) PMID:1907895; l(1)air16<a> (recessive) PMID:1907895; l(1)air16<b> (recessive) PMID:1907895; 1 more
- ETH: ETH<25b> (recessive) PMID:11807040
- Cyt-b5: Cyt-b5<k14202> (recessive) PMID:8725239
- l(1)TK404: l(1)TK404<1> (recessive) PMID:1516819
- bonsai: bonsai<k08322> (recessive) PMID:10225996

Identifier: FBcv:0002023
Parent terms: is a increased mortality during development
Child terms with annotated genes: majority die during larval stage (110); some die during first instar larval stage (130); some die during second instar larval stage (97); some die during third instar larval stage (112)
